Organism: Homo sapiens
Source: Harmonizome dataset Pathway Commons Protein-Protein Interactions
Set type: interacting protein
Association: protein-protein associations from low-throughput or high-throughput protein-protein interaction data
Measurement: association by data aggregation

Genes (14):
CNGA1 CNGB1 DNM2 FNBP1 GNAO1 GNB5 GRB2 GRK2 MAPK3 PPAT RGS9 RGS9BP SRC TRIP10

Gene set: PDE6G
phosphodiesterase 6G, cGMP-specific, rod, gamma. This gene encodes the gamma subunit of cyclic GMP-phosphodiesterase, which is composed of alpha- and beta- catalytic subunits and two identical, inhibitory gamma subunits. This gene is expressed in rod photoreceptors and functions in the phototransduction signaling cascade. It is also expressed in a variety of other tissues, and has been shown to regulate the c-Src protein kinase and G-protein-coupled receptor kinase 2. Alternative splicing results in multiple transcript variants. [provided by RefSeq, Feb 2009] (NCBI Entrez Gene Database, 5148)
Link: http://www.ncbi.nlm.nih.gov/gene/5148
